Therapeutic Target Database, clinical trial target

Drugs by highest clinical status
Phase 1: ATI-355

Function: Required to induce the formation and stabilization of endoplasmic reticulum (ER) tubules. They regulate membrane morphogenesis in the ER by promoting tubular ER production. They influence nuclear envelope expansion, nuclear pore complex formation and proper localization of inner nuclear membrane proteins. However each isoform have specific functions mainly depending on their tissue expression specificities.
Synonyms: SP1507; My043
Gene: RTN4
Target: Reticulon-4 (RTN4)
